PFOCR Pathways 2023
Organism: Homo sapiens
Source: Enrichr
Each entry lists genes read from a pathway figure of a published paper.

TTI1, MLST8, RICTOR, DEPTOR, MTOR (PMC5569945 F1)
IRS1, RHEB, TBC1D7, PTEN, TSC2, TSC1, PDK1 (PMC5569945 F3)
CASP8, TRADD, CASP3, TNF, TRAF2, NFKB1, NFKB2 (PMC6475670 F4)
AHCY, CBS, BHMT, MAT1A, MTR (PMC5571732 F1)
EGF, STAT3, TGFA, MTOR, JAK1, JAK2 (PMC5571822 F1)
MYD88, IRS1, IRF3, TAB1, TLR4 (PMC6380503 F1)
PIK3R1, PIK3CA, AKT1, AKT2, PTEN, PIK3R2 (PMC5572180 F3)
GSK3B, CDK6, ECD, CDK4, E2F1, MYC, CDK2 (PMC5573869 F3)
FANCI, YY1, FANCD2, PRMT5, INO80, ATM, BRCA1, ATR (PMC5573869 F6)
UBE2W, TBK1, IRF3, UBE2V2, TRIM21, UBE2N (PMC4538650 SF2)
EGF, IRS1, GAB1, TSC2, TSC1, EGFR (PMC5573916 F3)
RNF11, SMAD4, BAMBI, SMURF1, XIAP, NEDD4 (PMC5574206 F1)
G6PD, CAT, PRX, PI3, IL2 (PMC5574319 F11)
SPHK2, SPHK1, SPP2, SPNS2, SPP1 (PMC5574909 F1)
LEF1, FGF8, FGF9, FGFR1, FGF10, FGF4, TBX3 (PMC1571327 F6)
RNASEL, STAT1, STAT2, IRF9, TYK2, PEPD, IFNAR1, IFNAR2 (PMC5576560 F2)
CNTF, STAT3, VSTM2L, IGFBP3, BAX, TRIM11, JAK2 (PMC4255622 F1)
IL1B, IL6, CCL12, PTN, CCL2, VCAM1, TLR4, ICAM1 (PMC5577170 F7)
COQ3, COQ2, CPT2, ETFDH, PDSS2, PDSS1, COQ9, COQ6 (PMC3959773 F1)
STAT5B, XIAP, FAS, FADD, STAT5A (PMC5577990 F3)
COL1A2, SMAD3, SMAD2, SMAD4, SMAD7 (PMC7695978 GA1)
ACHE, BCHE, GNAT3, CHAT, PLCB2, TRPM5 (PMC7359717 F1)
HOMER1, CHAT, HMGB1, IGF1, MTOR, TLR4, IGF1R (PMC5578405 F10)
EPO, CD36, MERTK, MFGE8, GAS6, EPOR (PMC5578700 F1)
ZBP1, RIPK3, CGAS, MLKL, RIPK1 (PMC5579367 F1)
CBS, FAS, PCDHA@, MFSD2A, PEMT (PMC5579609 F3)
MYD88, IRAK2, IRAK1, TIRAP, IRAK4, CD14, TLR4 (PMC5579652 F1)
EGF, SMO, CDH1, HGF, PTCH1, GLI1 (PMC5579704 F3)
XK, CCS, APAF1, FADD, TRAF2, BID (PMC5580472 F1)
POMC, ARC, MC4R, AGRP, NTS (PMC5581122 F7)
NOTCH1, HEY2, SUMO1, HEY1, HES1, SENP1, DLL4 (PMC5581236 F7)
SMAD3, SMAD2, APC, SMAD4, PDK1, SMAD7, SMAD6 (PMC5581678 F2)
CAP2, CAP1, RELA, CASP8, TRADD, FADD, TRAF2, MLKL (PMC3913901 F2)
FUS, MMP1, BAX, PTEN, FADD, RARA, MMP1A, MDM2 (PMC5581728 F2)
SRC, BCL2, GRB2, HBEGF, EGFR (PMC6359026 F3)
RHOA, NR1I4, RYK, CA2, JUN, PLP2, RAC1, DAAM1 (PMC7392137 F2)
MYD88, MAVS, IRF3, IRAK1, NLRP3, IRAK4, TLR4, TLR3 (PMC7052372 F2)
DUSP11, BDNF, MSN, FOS, GPR31, RGS21, GPR31B (PMC5963017 F8)
CXCL8, EGF, BAD, PTEN, FGF2 (PMC5584153 F4)
SMAD3, ZAP70, ALB, CDK2, CD28, PTEN, ITCH (PMC5584302 F2)
